microRNA set: NONHSAG047690
Species: Homo sapiens
Database: miEAA, NPInter precursor

microRNAs (1):
- hsa-mir-32
